regulation of signal transduction
Xenopus laevis, Gene Ontology annotations

Any process that modulates the frequency, rate or extent of signal transduction.

Identifier: GO:0009966
Parent terms: is a regulation of cell communication; is a regulation of signaling; is a regulation of response to stimulus
Regulates: regulates signal transduction
Child terms with annotated genes: regulation of cytokine-mediated signaling pathway (4); signal complex assembly (4); regulation of G protein-coupled receptor signaling pathway (17); regulation of smoothened signaling pathway (18); regulation of Toll signaling pathway (3); regulation of Notch signaling pathway (8); positive regulation of signal transduction (194); negative regulation of signal transduction (209); regulation of signaling receptor activity (1); regulation of platelet-derived growth factor receptor signaling pathway (4); regulation of Wnt signaling pathway (101); regulation of vascular endothelial growth factor receptor signaling pathway (2); regulation of lipopolysaccharide-mediated signaling pathway (2); regulation of fibroblast growth factor receptor signaling pathway (6); regulation of insulin-like growth factor receptor signaling pathway (1); regulation of insulin receptor signaling pathway (2); regulation of antigen receptor-mediated signaling pathway (5); regulation of pattern recognition receptor signaling pathway (18); regulation of transmembrane receptor protein serine/threonine kinase signaling pathway (39); extracellular regulation of signal transduction (1); regulation of ERBB signaling pathway (4); regulation of intracellular signal transduction (300); regulation of receptor signaling pathway via STAT (2); regulation of integrin-mediated signaling pathway (2); regulation of apoptotic signaling pathway (16)
Aspect: biological process
Further genes annotated only to more specific terms: 519
Evidence codes: IEA electronic annotation; ISS sequence or structural similarity

Genes annotated directly (3):
- cdc42se2.L (CDC42 small effector 2 L homeolog): acts upstream of or within, ISS
- cdc42se2.S (CDC42 small effector 2 S homeolog): acts upstream of or within, ISS
- cdc42se2l.S (CDC42 small effector 2 like S homeolog): acts upstream of or within, ISS

Genes annotated directly: acts upstream of or within, IEA (65):
hic2.L gpc4.S spry2.S spry1.L phip.L gpc1.L gpc3.L lats1.S spry3.L cnksr3.S lrrk1.L spred3.S itgb1bp1.S gpc6.S bmp7.L spred1.L sall1.S erbb4.S nlk.S tax1bp3.S phip.S erbb4.L spred2.L spry3.S gpc4.L
ncln.L mfhas1.L sall3.S faim.L lrriq1.L sall4.L spry4.S lcmt1.S usp34.L ncln.S erbb2.S nlk.L egfr.S sall3.L hic1.L rgs22.L hic2.S spry1.S bmp7.S gpc5.L spry4.L sall4.S usp34.S lcmt1.L gpc1.S
gpc5.S ppp1r2.S pten.S nlk.2.S pten.L sall1.L cnksr2.L spry2.L spred3.L egfr.L lrrk2.L spred2.S ppp1r2.L erbb2.L gpc3.S
